# MGA1 (Mga1p)

Organism: Saccharomyces cerevisiae
Source: TFLink, small-scale evidence

Targets (1):
- ERG11 (sterol 14-demethylase): chromatin immunoprecipitation array,tag visualisation by enzyme assay [Yeastract]; PMID 16449570, 24170807, 26448198
